Curated Gene Ontology annotations of one organism
Evidence codes: EXP inferred from experiment; IDA direct assay

cytoplasm (cellular component, GO:0005737)
- KIP1 (Kinase-interacting protein 1): located in, EXP PMID:11500547
- PRK1 (Pollen receptor-like kinase 1): located in, EXP PMID:11500547

intracellular membrane-bounded organelle (cellular component, GO:0043231)
- PRK1: located in, IDA PMID:8038606

membrane (cellular component, GO:0016020)
- PRK1: located in, IDA PMID:8038606

pollen tube (cellular component, GO:0090406)
- PRK1: located in, IDA PMID:8038606

protein kinase activity (molecular function, GO:0004672)
- PRK1: enables, IDA PMID:8038606

pollen maturation (biological process, GO:0010152)
- PRK1: involved in, IDA PMID:8038606

protein autophosphorylation (biological process, GO:0046777)
- PRK1: involved in, IDA PMID:8038606

Organism: Petunia integrifolia
